Organism: Homo sapiens
Source: Enrichr library Rummagene transcription factors
Set type: gene sets mined from supplementary tables of open-access papers
Resource: https://rummagene.com/

Genes (21):
ADAMTS5 ART3 ATP1A2 BCAN CALD1 CCND2 EDNRB EGR2 IGFBP4 ITGB8 ITPR3 JAG1 LRRTM1 MBOAT2 NKAIN4 PLP1 SERPINE2 SOX2 SPARC SRPX TTYH1

Gene list: PMC7940623-41467 2021 21725 MOESM11 ESM.xlsx-Extended Data Table 9 regulons-SOX2 Extended SOX2
Study: PMC7940623
